GO term: prominosome
Species: Sus scrofa
Database: Gene Ontology annotations
Description: An extracellular membrane-bounded vesicle that contains prominin proteins (in mouse Prom1/CD33 or Prom2) and are found in body fluids including ventricular fluid, saliva, urine and seminal fluid. In the ventricular fluid of the developing mouse brain two major classes of these particles have been observed (P2 particles of 500-1000 nm and P4 particles of 50-80 nm) which likely originate from microvilli, primary cilia and/or the midbody of neuroepithelial cells. The physiological role is not known.
Identifier: GO:0071914
Synonyms: prominin-containing extracellular membrane vesicle
Parent terms: is a extracellular vesicle
Aspect: cellular component
Evidence codes: IBA biological aspect of ancestor; IEA electronic annotation

Genes annotated directly (2):
- PROM2 (prominin 2): is active in, IBA | located in, IEA
- PROM1 (prominin 1): is active in, IBA
